microRNA set: endothelial cell morphogenesis
Species: Mus musculus
Database: miEAA, miRPathDB GO Biological process mature

microRNAs (2):
- mmu-miR-186-5p
- mmu-miR-142a-5p
